Organism: Mus musculus
Source: singleCellBase
Tissue: Neocortex

Markers, PMID 33053360 (2):
- Tbr1 (T-box brain transcription factor 1)
- Bcl11b (B cell leukemia/lymphoma 11B)

Cell type: Neural cells, Neocortex
Subtypes: Deeper layer neuron
Papers: LRIG1-Mediated Inhibition of EGF Receptor Signaling Regulates Neural Precursor Cell Proliferation in the Neocortex
